LOX-IMVI cell
Homo sapiens, Enrichr library Tissue Protein Expression from ProteomicsDB

Set type: proteins with high abundance in a cell line or tissue by mass spectrometry
Resource: https://www.proteomicsdb.org/

Genes (301):
DDX56, DCAF1, PLEKHA5, SLC22A12, NLRC4, TSLIG2, BET1L, CLP1, ZNF563, SLC20A1, PCNT, ZBTB38, BCL2, MED12, CCDC167, CDK17, MYOD1, SPATA24, RAMAC, FAM241B, COLEC12, CTDSPL2, LINGO4, OR10X1, ZNF804B,
SAP30, ANAPC16, RPL22L1, SAXO1, COX19, JSRP1, SLC48A1, NOL10, MGAT4B, C16orf96, HSD17B13, TEX30, COX16, AMD1, SLC27A5, TRPV2, CALN1, RAB39A, WDR5B, DDA1, GLCE, MAPK4, TTL, PRDM6, TPX2,
CDK2AP1, COX10, ADGRG3, DNALI1, ABCC9, ACTR5, BRCA2, USH1G, TRIM26, ZNF585B, EXTL2, DLG5, SLC38A10, PHF13, HOXC4, LINC00299, SZT2, GALK2, BEST1, SCAF1, B9D2, AMFR, MTMR12, POLR1E, ADGRV1,
SLC9A2, TLR10, KLHDC8A, TAF8, NOPCHAP1, LAMB4, UBR5, GLIPR1, DENND5B, ATG12, PCDHAC2, REC8, DNAH9, PDE9A, ZNF518A, SH2D6, IMMP2L, NYAP1, IL33R, UTP15, PIAS4, KLHDC7A, TCP10L2, RNPEPL1, MKI67,
POMGNT1, MED10, UST, ANXA2P2, ZBED3, NCKAP5, HES2, PPFIA2, MYORG, PAPPA2, LRRC36, ENTHD1, RASGEF1A, SLC22A1, SLC61A1, UPF3B, SYTL4, USP29, SLC25A16, CD163L1, ABHD8, ELOVL2, TBKBP1, ITGA4, CDC42SE1,
FHIP1A, ABT1, DHX37, PEX13, SPSB1, NDUFAF8, TMEM35B, BCL10, RBM48, FMC1, IL1A, C1orf94, LMOD3, NOP53, RGS3, ITM2C, IGF2BP1, PCDHB7, DNAH14, MRPS33, NLRC5, TMEM74, TDP1, ESF1, CTTNBP2,
NCOA5, MCL1, UEVLD, ALKBH7, INTS6, TNFRSF12A, MAGEA1, LRP3, RPP25, ZAP70, KLHL25, APC2, BLTP2, G2E3, TMEM140, SP100, CCDC87, NFYB, SMTN, PRADC1, MAGEC1, IFIT1, RPS6KA5, CHAC2, FAP,
SMPDL3A, SEPTIN1, GABRA3, TEAD1, CAPN13, COX8A, CHPF2, NDUFAF5, TRMT2B, MKX, CCDC39, JMJD6, BLTP1, IL16, TNF, ATAD5, RALGAPA1, STEAP3, EIF1B, RBM4, CMYA5, UTP14A, XRCC4, CHD3, CD320,
WRAP53, FERMT3, PAN3, RELL1, ITPRIP, GON4L, APBB1IP, EVC, ESRRA, CA13, BEND7, SPHK1, TMEM123, SFXN4, WDR19, INVS, DNAH7, RASSF3, SIGLEC10, PCDHGA4, EFHB, TGFBR2, MAGEB2, ERI2, BPTF,
ANTXR2, C2CD2, IL13RA2, PLEK2, CARMIL2, ATMIN, MRPS9, SYT7, MAP7D1, RPS19BP1, TGFBR3, ZNF436, MRPL20, ZSWIM9, NSMCE3, GTF2H4, ANAPC15, INSIG1, FGFR1, DTX3, RFK, ENPEP, RNF214, SERPINB2, SLC25A26,
ESPNL, MED8, METTL5, MMAA, BMP2, KLHL11, WDR73, EHBP1L1, RABGAP1L, CPLX3, CEP57, SERPINE1, ASB6, TNFRSF10B, POLG2, DNLZ, ATP11B, PANX1, TSPAN4, SERPINI2, LIMD1, ATP6V0A4, SLC6A6, METTL15, MCM9,
FANCC, ATP2B3, CCNL2, HTRA4, TASOR, NAGS, RBFA, SHROOM3, SERPINB8, CCNQ, MED21, SERPINB7, CCDC159, SPMAP2L, ANXA13, TNFRSF11A, GABRP, SLC43A3, STK33, SLC25A35, EHBP1, SINHCAF, PPP6R2, SAXO2, FUZ,
FILIP1L
